Disease: familial adult myoclonic epilepsy 5
Species: Caenorhabditis elegans
Database: Alliance of Genome Resources disease annotations
Description: A familial adult myoclonic epilepsy characterized by onset of seizures in adolescence, followed by the development of cortical myoclonic tremor that has material basis in homozygous or compound heterozygous mutation in the CNTN2 gene on chromosome 1q32.1.
Identifier: DOID:0111691
Synonyms: early-onset epilepsy 5 with or without developmental delay; FAME5; familial cortical myoclonic tremor and epilepsy 5; familial cortical myoclonic tremor with epilepsy 5; FCMTE5
Parent terms: is a autosomal recessive disease; is a familial adult myoclonic epilepsy
Evidence codes: IEA electronic annotation

Associated genes (1):
- zig-4 (Zwei Ig domain protein zig-4): implicated via orthology, IEA based on CNTN2 (Hsa)
